# cellular response to anoxia

Organism: Saccharomyces cerevisiae S288C
Source: Gene Ontology annotations
Aspect: biological process
Evidence codes: IGI genetic interaction; IMP mutant phenotype

Any process that results in a change in state or activity of a cell (in terms of movement, secretion, enzyme production, gene expression, etc.) as a result of a stimulus indicating a decline in oxygen levels to trace amounts, <0.1%.

Genes annotated directly (3):
- FRD1 (fumarate reductase): involved in, IGI with OSM1 PMID:17345583; IGI with OSM1 PMID:9711846
- FSF1 (Fsf1p): acts upstream of or within, IMP PMID:23467670
- RIM101 (alkaline-responsive transcriptional regulator RIM101): involved in, IMP PMID:20402793

Identifier: GO:0071454
Synonyms: cellular response to anaerobic conditions; cellular response to anoxic stress
Parent terms: is a cellular response to stress; is a response to anoxia; is a cellular response to decreased oxygen levels
